Organism: Homo sapiens
Source: Enrichr library lncHUB lncRNA Co-Expression
Set type: genes whose expression correlates most with the named gene across public RNA-seq samples
Resource: https://amp.pharm.mssm.edu/lnchub/

Genes (100):
B9D1, NDUFA13, MICOS13, NDUFA2, ZMAT5, GOLT1A, BLOC1S1, MGMT, SURF1, MRPL55, SMIM11B, MDP1, ABHD14A, IMMP2L, DNAJC30, HDDC3, NDUFB7, NDUFB2, STX8, FAHD2A, SIRT4, CHMP2A, NDUFB1, DGCR6L, ACBD4,
TZMP1, ECI1, HSD17B8, RILP, NENF, MRPL40, PEBP1, DPM3, GATD3, UROD, NDUFB8, SMIM11, ALKBH7, UQCR11, SMDT1, UQCC5, ATOX1, MRPL24, FKBP2, MBLAC1, CCDC159, COPRS, C8G, MRPL54, CDPF1,
UQCRQ, HSD17B14, ETFB, NDUFB10, SAT2, FMC1, PHPT1, HAGH, SIL1, DEXI, LRMDA, UCK1, CHMP6, ZFAND2B, PRADC1, SPAG7, NDUFS7, APOC2, SCRN2, NDUFA3, MED11, DHRS12, MSRB2, FBXL9P, COX14,
APOC4-APOC2, CYB5D2, FIS1, CUTA, BOLA1, TM4SF5, HACL2, CCS, GAMT, TMEM205, ATP5MGL, PMVK, ARL6IP4, HEXIM2, SDSL, GATD3B, NFKBIL1, SNRNP35, EIF4EBP3, LMF1, USE1, APOC1, TXN2, LYRM9, HINT2

Gene list: GLIS2-AS1
